testicular disease
Drosophila melanogaster, Alliance of Genome Resources disease annotations

Pathological processes of the TESTIS.

Identifier: DOID:2519
Synonyms: disorder of testis; testicular diseases; testicular disorder; testis disorder
Parent terms: is a gonadal disease; is a male reproductive system disease
Child terms with annotated genes: leprosy (11); cryptorchidism (33); spermatic cord torsion (3); orchitis (6); Testicular Neoplasms (10)
Evidence codes: IEA electronic annotation

Associated genes (38):
- agt (O-6-alkylguanine-DNA alkyltransferase): implicated via orthology, IEA based on MGMT (Hsa)
- btl (breathless): implicated via orthology, IEA based on FGFR3 (Hsa)
- CG12951 (uncharacterized protein): marker via orthology, IEA based on KLK10 (Hsa)
- CG16749 (uncharacterized protein): marker via orthology, IEA based on KLK10 (Hsa)
- CG16998 (uncharacterized protein): marker via orthology, IEA based on KLK10 (Hsa)
- CG32270 (uncharacterized protein): marker via orthology, IEA based on KLK10 (Hsa)
- CG32271 (uncharacterized protein): marker via orthology, IEA based on KLK10 (Hsa)
- CG32277 (uncharacterized protein): marker via orthology, IEA based on KLK10 (Hsa)
- CG3795 (uncharacterized protein): marker via orthology, IEA based on KLK10 (Hsa)
- CG7140 (uncharacterized protein): marker via orthology, IEA based on G6pd (Rno)
- CycA (Cyclin A): marker via orthology, IEA based on CCNA1 (Hsa)
- CycD (Cyclin D): marker via orthology, IEA based on CCND2 (Hsa)
- Cyp303a1 (Cytochrome P450 303a1): marker via orthology, IEA based on Cyp2e1 (Rno)
- Cyp304a1 (Cytochrome P450 304a1): marker via orthology, IEA based on Cyp2e1 (Rno)
- Cyp305a1 (Cytochrome P450 305a1): marker via orthology, IEA based on Cyp2e1 (Rno)
- Dark (Death-associated APAF1-related killer): marker via orthology, IEA based on Apaf1 (Rno)
- Dcp-1 (Death caspase-1): marker via orthology, IEA based on Casp3 (Rno)
- Decay (Death executioner caspase related to Apopain/Yama): marker via orthology, IEA based on Casp3 (Rno)
- dgrn (degringolade): marker via orthology, IEA based on RNF4 (Hsa)
- Drice (Death related ICE-like caspase): marker via orthology, IEA based on Casp3 (Rno)
- Ho (Heme oxygenase): implicated via orthology, IEA based on Hmox1 (Rno)
- htl (heartless): implicated via orthology, IEA based on FGFR3 (Hsa)
- Irp-1A (Iron regulatory protein 1A): marker via orthology, IEA based on Ireb2 (Rno)
- Irp-1B (Iron regulatory protein 1B): marker via orthology, IEA based on Ireb2 (Rno)
- Lkb1 (Lkb1 kinase): implicated via orthology, IEA based on STK11 (Hsa)
- Nos (Nitric oxide synthase): marker via orthology, IEA based on Nos3 (Rno)
- PCNA (Proliferating cell nuclear antigen): marker via orthology, IEA based on PCNA (Hsa)
- PCNA2 (Proliferating cell nuclear antigen 2): marker via orthology, IEA based on PCNA (Hsa)
- phtm (phantom): marker via orthology, IEA based on Cyp2e1 (Rno)
- Pvr (PDGF- and VEGF-receptor related): implicated via orthology, IEA based on KIT (Hsa)
- rl (rolled): implicated via orthology, IEA based on Mapk1 (Rno), Mapk3 (Rno)
- ry (rosy): implicated via orthology, IEA based on Xdh (Rno)
- salm (spalt major): marker via orthology, IEA based on SALL4 (Hsa)
- salr (spalt-related): marker via orthology, IEA based on SALL4 (Hsa)
- sima (similar): marker via orthology, IEA based on Hif1a (Rno)
- Uch-L5 (Ubiquitin carboxy-terminal hydrolase L5): marker via orthology, IEA based on Uchl5 (Rno)
- Uch-L5R (Uch-L5-related): marker via orthology, IEA based on Uchl5 (Rno)
- Zw (Zwischenferment): marker via orthology, IEA based on G6pd (Rno)

Further genes annotated to more specific terms (57):
- Alp1 (Alkaline phosphatase 1)
- Alp10 (Alkaline phosphatase 10)
- Alp11 (Alkaline phosphatase 11)
- Alp12 (Alkaline phosphatase 12)
- Alp2 (Alkaline phosphatase 2)
- Alp4 (Alkaline phosphatase 4)
- Alp5 (Alkaline phosphatase 5)
- Alp6 (Alkaline phosphatase 6)
- Alp7 (Alkaline phosphatase 7)
- Alp8 (Alkaline phosphatase 8)
- Alp9 (Alkaline phosphatase 9)
- Alr (Augmenter of liver regeneration)
- AnxB10 (Annexin B10)
- AnxB11 (Annexin B11)
- AnxB9 (Annexin B9)
- CG1492 (uncharacterized protein)
- CG15818 (uncharacterized protein)
- CG17636 (uncharacterized protein)
- CG4829 (uncharacterized protein)
- Cht10 (Chitinase 10)
- Cht11 (Chitinase 11)
- Cht7 (Chitinase 7)
- Cht8 (Chitinase 8)
- Debcl (Death executioner Bcl-2)
- Dronc (Death regulator Nedd2-like caspase)
- dtr (defective transmitter release)
- glo (glorund)
- hbn (homeobrain)
- Hsf (Heat shock factor)
- Hsp60A (Heat shock protein 60A)
- Hsp60B (Heat shock protein 60B)
- Hsp60C (Heat shock protein 60C)
- Hsp60D (Heat shock protein 60D)
- HtrA2 (HTRA2-related serine protease)
- Ilp4 (Insulin-like peptide 4)
- InR (Insulin-like receptor)
- Kdm5 (Lysine demethylase 5)
- lectin-22C (lectin-22C)
- Lgr3 (Leucine-rich repeat-containing G protein-coupled receptor 3)
- Lgr4 (Leucine-rich repeat-containing G protein-coupled receptor 4)
- Mvl (Malvolio)
- Myd88 (Myd88)
- Oatp33Ea (Organic anion transporting polypeptide 33Ea)
- Oatp58Da (Organic anion transporting polypeptide 58Da)
- Oatp58Db (Organic anion transporting polypeptide 58Db)
- Oatp58Dc (Organic anion transporting polypeptide 58Dc)
- p53 (p53)
- phu (phurba tashi)
- Pink1 (PTEN-induced putative kinase 1)
- pnr (pannier)
- Pph13 (PvuII-PstI homology 13)
- sona (sol narae)
- Spn75F (Serpin 75F)
- stl (stall)
- Tehao (tehao)
- Tl (Toll)
- Toll-9 (Toll-9)
